# CEBPE (CCAAT enhancer binding protein epsilon)

Organism: Homo sapiens
Source: RegNetwork

Targets (22):
E2F1, LDOC1, DDIT3, MLLT6, NOL3, LTF, GATA1, ALOX5AP, UBE2I, MYB, ZMYM2, MMP2, CEBPD, BATF3, SIPA1L1, SPI1, MPO, PRG2, CTSG, MYC, RB1, PIAS1
